Organism: Homo sapiens
Source: miEAA, miRTarBase mature

microRNAs (9):
- hsa-let-7a-5p
- hsa-miR-1913
- hsa-miR-1911-3p
- hsa-miR-6753-5p
- hsa-miR-324-3p
- hsa-miR-100-5p
- hsa-miR-4313
- hsa-miR-99b-5p
- hsa-miR-99a-5p

microRNA set: SMPDL3B
